microRNA set: Zscan29
Species: Mus musculus
Database: miEAA, miRTarBase mature

microRNAs (17):
mmu-miR-3097-5p mmu-miR-466d-5p mmu-miR-466g mmu-miR-466i-5p mmu-miR-466k mmu-miR-466l-5p mmu-miR-466n-5p mmu-miR-592-5p mmu-miR-669a-5p mmu-miR-669b-5p mmu-miR-669c-5p mmu-miR-669f-5p mmu-miR-669l-5p mmu-miR-669n mmu-miR-669o-5p mmu-miR-669p-5p mmu-miR-881-3p
